Organism: Homo sapiens
Source: Harmonizome dataset GO Biological Process Annotations 2025
Set type: biological process
Association: gene-biological process associations from curated gene annotations
Measurement: association by literature curation

Genes (55):
ABI2 AFDN ARL2 CDH5 CLDN1 CLDN10 CLDN11 CLDN14 CLDN15 CLDN16 CLDN17 CLDN18 CLDN19 CLDN2 CLDN20 CLDN22 CLDN23 CLDN24 CLDN25 CLDN3 CLDN34 CLDN4 CLDN5 CLDN6 CLDN7
CLDN8 CLDN9 CTNNA1 DLG1 ECT2 ESAM FBF1 FRMPD2 GRHL2 MARVELD2 MARVELD3 MICALL2 MPP7 OCEL1 OCLN PARD3 PDCD6IP PECAM1 PKN2 POF1B PROC RAB13 RAMP2 RHOA RHOC
SLC39A9 STRN TBCD VCL WDR1

Set: apical junction assembly
The formation of an apical junction, a functional unit located near the cell apex at the points of contact between epithelial cells composed of the tight junction, the zonula adherens junction and the desmosomes, by the aggregation, arrangement and bonding together of its constituents. (Gene Ontology, GO_0043297)
Link: http://amigo.geneontology.org/amigo/term/GO:0043297
